biofilm absent head WBPhenotype:0001420
Caenorhabditis elegans, WormEnrichr library Phenotypes WormBase 2018

Set type: genes associated with a phenotype

Genes (15):
bah-1, bah-2, bah-3, bus-12, bus-17, bus-2, bus-4, gtnt-53, nsy-1, srf-10, srf-2, srf-3, srf-4, srf-5, srf-8
